# KGN

Organism: Homo sapiens
Source: Harmonizome dataset Sanger Dependency Map Cancer Cell Line Proteomics
Set type: cell line
Association: gene-cell line associations by differential expression of genes across cell lines
Measurement: protein expression by mass spectrometry

Higher abundance (99):
- ACTA1 (actin alpha 1, skeletal muscle)
- ACTN1 (actinin alpha 1)
- ACTN2 (actinin alpha 2)
- ACTN4 (actinin alpha 4)
- ADAM1A (ADAM metallopeptidase domain 1A (pseudogene))
- ALDH1B1 (aldehyde dehydrogenase 1 family member B1)
- AMPH (amphiphysin)
- ANKRD13A (ankyrin repeat domain 13A)
- ANXA5 (annexin A5)
- ARF4 (ARF GTPase 4)
- ARF6 (ARF GTPase 6)
- ATP2B3 (ATPase plasma membrane Ca2+ transporting 3)
- ATP2B4 (ATPase plasma membrane Ca2+ transporting 4)
- ATP8B1 (ATPase phospholipid transporting 8B1)
- BAZ2A (bromodomain adjacent to zinc finger domain 2A)
- BST1 (bone marrow stromal cell antigen 1)
- CAB39L (calcium binding protein 39 like)
- CALD1 (caldesmon 1)
- CD151 (CD151 molecule (Raph blood group))
- CDC50A (cell division cycle 50 P4-ATPase accessory subunit A)
- CEMIP (cell migration inducing hyaluronidase 1)
- CLIC4 (CLIC family member 4)
- CNN3 (calponin 3)
- COMMD4 (COMM domain containing 4)
- CORO1C (coronin 1C)
- CTSA (cathepsin A)
- CYB5R3 (cytochrome b5 reductase 3)
- DCD (dermcidin)
- DDX31 (DEAD-box helicase 31)
- DHX40 (DEAH-box helicase 40)
- DMD (dystrophin)
- ECI2 (enoyl-CoA delta isomerase 2)
- EEA1 (early endosome antigen 1)
- ERGIC1 (endoplasmic reticulum-golgi intermediate compartment 1)
- FAM117B (family with sequence similarity 117 member B)
- FBLIM1 (filamin binding LIM protein 1)
- FHL2 (four and a half LIM domains 2)
- FILIP1L (filamin A interacting protein 1 like)
- FLNC (filamin C)
- FN1 (fibronectin 1)
- GBE1 (1,4-alpha-glucan branching enzyme 1)
- GPR107 (G protein-coupled receptor 107)
- HEBP1 (heme binding protein 1)
- HERC4 (HECT and RLD domain containing E3 ubiquitin protein ligase 4)
- KANK1 (KN motif and ankyrin repeat domains 1)
- KRT2 (keratin 2)
- LACTB (lactamase beta)
- LIG1 (DNA ligase 1)
- LOX (lysyl oxidase)
- LXN (latexin)
- MAP2K6 (mitogen-activated protein kinase kinase 6)
- MDK (midkine)
- MGARP (mitochondria localized glutamic acid rich protein)
- MSK32
- MVP (major vault protein)
- MYH14 (myosin heavy chain 14)
- MYH9 (myosin heavy chain 9)
- MYL6 (myosin light chain 6)
- NEK5 (NIMA related kinase 5)
- NFATC2 (nuclear factor of activated T cells 2)
- NPC2 (NPC intracellular cholesterol transporter 2)
- NPHS1 (NPHS1 adhesion molecule, nephrin)
- NRP2 (neuropilin 2)
- PAWR (pro-apoptotic WT1 regulator)
- PDLIM5 (PDZ and LIM domain 5)
- PDLIM7 (PDZ and LIM domain 7)
- PIR (pirin)
- PLS3 (plastin 3)
- PPP3CA (protein phosphatase 3 catalytic subunit alpha)
- PPP3CC (protein phosphatase 3 catalytic subunit gamma)
- PRUNE2 (prune homolog 2 with BCH domain)
- PYM1 (PYM1 exon junction complex associated factor)
- QRSL1 (glutaminyl-tRNA amidotransferase subunit QRSL1)
- RABGAP1L (RAB GTPase activating protein 1 like)
- RBMX2 (RNA binding motif protein X-linked 2)
- RSRC2 (arginine and serine rich coiled-coil 2)
- RSU1 (Ras suppressor protein 1)
- SEC22B (SEC22 homolog B, vesicle trafficking protein)
- SEC23A (SEC23 homolog A, COPII component)
- SFI1 (SFI1 centrin binding protein)
- SH3BP4 (SH3 domain binding protein 4)
- SH3GLB1 (SH3 domain containing GRB2 like, endophilin B1)
- SHPK (sedoheptulokinase)
- SLC16A2 (solute carrier family 16 member 2)
- SLC23A3 (solute carrier family 23 member 3)
- SMAD3 (SMAD family member 3)
- SUN5 (Sad1 and UNC84 domain containing 5)
- SYNC (syncoilin, intermediate filament protein)
- TAGLN (transgelin)
- TAX1BP3 (Tax1 binding protein 3)
- TBC1D23 (TBC1 domain family member 23)
- TCEAL3 (transcription elongation factor A like 3)
- TLN1 (talin 1)
- TUBB6 (tubulin beta 6 class V)
- TXNRD1 (thioredoxin reductase 1)
- UXS1 (UDP-glucuronate decarboxylase 1)
- WDFY1 (WD repeat and FYVE domain containing 1)
- WDR1 (WD repeat domain 1)
- ZKSCAN2 (zinc finger with KRAB and SCAN domains 2)

Lower abundance (99):
ACSS3 ACTL9 ALDH1L1 ALYREF APBB1 ARHGEF11 ATF7IP BAZ1B BCAS2 BLOC1S6 BMS1 BPTF BRAT1 C11orf98 C1orf174 CCDC126 CCDC25 CENPF CHD4 CLIP2 COPD2 CPSF2 CPSF4 CTCF DDX41
FCHSD2 FMNL3 GDE1 GFER GINS3 GNG5 GOSR1 GTF2I HAX1 HKDC1 HTT KIF14 KIF4A KRT84 LAD1 LSM14A MDC1 MED1 MED4 MLLT1 MPI MRGBP MRTO4 NDUFAF3 NELFE
NOM1 NOP10 NOP16 NOP9 NR2C2AP NUDT3 NUSAP1 OS9 PAF1 PEX1 PNN PNPLA8 POLA2 POLRMT POP7 PPHLN1 PRPF38A PRPF4 PRPF6 RBM14 RBM27 RBM39 RBM45 RBM8A REXO4
RNF2 RRP15 RRP36 SIRT1 SMARCA4 SMARCA5 SNIP1 SRRT SUZ12 TBL2 TERF2IP THOC1 THOC6 TIMM10B TMA16 TMPO TXNDC15 USP39 VMA21 WBP11 ZC3H13 ZC3H18 ZCCHC3 ZNF148

Link: https://cellmodelpassports.sanger.ac.uk/passports/SIDM00302
